# TALDO1

Organism: Homo sapiens
Source: miEAA, miRTarBase mature

microRNAs (3):
- hsa-miR-378a-5p
- hsa-miR-92a-3p
- hsa-miR-935
